GO term: histone H3T6 kinase activity
Species: Xenopus tropicalis
Database: Gene Ontology annotations
Description: Catalysis of the reaction: histone H3-threonine (position 6) + ATP = histone H3-phosphothreonine (position 6) + ADP. This reaction is the addition of a phosphate group to the threonine residue at position 6 of histone H3.
Identifier: GO:0035403
Synonyms: histone H3-T6 kinase activity; histone kinase activity (H3-T6 specific); histone threonine kinase activity (H3-T6 specific); histone-threonine kinase activity (H3-T6 specific)
Parent terms: is a protein serine/threonine kinase activity; is a histone H3 kinase activity
Aspect: molecular function
Evidence codes: ISS sequence or structural similarity

Genes annotated directly (1):
- prkcb (protein kinase C beta): enables, ISS
